Organism: Homo sapiens
Source: miEAA, NPInter precursor

microRNAs (1):
- hsa-mir-29c

microRNA set: MAN1A2
